microRNA set: calcium-dependent protein serine/threonine phosphatase activity (GO:0004723)
Species: Homo sapiens
Database: miEAA, GO Annotations indirect mature

microRNAs (69):
hsa-miR-1-3p hsa-miR-106b-5p hsa-miR-1268a hsa-miR-16-5p hsa-miR-17-5p hsa-miR-183-5p hsa-miR-204-5p hsa-miR-20a-5p hsa-miR-20b-5p hsa-miR-211-5p hsa-miR-2116-3p hsa-miR-219a-5p hsa-miR-24-3p hsa-miR-26b-5p hsa-miR-30a-5p hsa-miR-3127-3p hsa-miR-3156-3p hsa-miR-3163 hsa-miR-3185 hsa-miR-331-3p hsa-miR-33a-3p hsa-miR-340-5p hsa-miR-34a-5p hsa-miR-369-3p hsa-miR-376a-3p
hsa-miR-377-5p hsa-miR-3922-5p hsa-miR-409-3p hsa-miR-4301 hsa-miR-4704-5p hsa-miR-4707-5p hsa-miR-4714-3p hsa-miR-4753-3p hsa-miR-4755-5p hsa-miR-483-3p hsa-miR-5006-3p hsa-miR-5088-3p hsa-miR-515-5p hsa-miR-5189-3p hsa-miR-519d-3p hsa-miR-519e-5p hsa-miR-532-3p hsa-miR-548ac hsa-miR-548as-3p hsa-miR-548bb-3p hsa-miR-548d-3p hsa-miR-548h-3p hsa-miR-548z hsa-miR-5571-5p hsa-miR-5587-3p
hsa-miR-5692a hsa-miR-578 hsa-miR-6086 hsa-miR-623 hsa-miR-629-3p hsa-miR-651-3p hsa-miR-655-5p hsa-miR-656-3p hsa-miR-6734-3p hsa-miR-6749-3p hsa-miR-6756-3p hsa-miR-6758-3p hsa-miR-6763-3p hsa-miR-6809-3p hsa-miR-6832-3p hsa-miR-6851-3p hsa-miR-6890-3p hsa-miR-9-3p hsa-miR-93-5p
